Organism: Rattus norvegicus
Source: Rat Genome Database disease ontology annotations
Evidence codes: ISO sequence orthology

Genes annotated directly (1):
- Gria1 (glutamate ionotropic receptor AMPA type subunit 1): ISO from OMIM; ISO from ClinVar PMID:23033978

Disease: autosomal dominant intellectual developmental disorder 67
An autosomal dominant intellectual developmental disorder characterized by global developmental delay with variably impaired intellectual development apparent from infancy or early childhood that has material basis in heterozygous mutation in the GRIA1 gene on chromosome 5q33.
Identifier: DOID:0061040
Synonyms: autosomal dominant mental retardation 67; MRD67
Parent terms: is a autosomal dominant intellectual developmental disorder
